ABarapppppa
Caenorhabditis elegans, WormBase anatomy annotations

embryonic cell

Identifier: WBbt:0006203
Parent terms: is a embryonic cell

Genes expressed here (3):
- egl-18 (Putative transcription factor egl-18): WBPaper00004833 | enriched, WBPaper00061340
- elt-6 (Transcription factor elt-6): WBPaper00004833
- hcp-3 (Histone H3-like centromeric protein hcp-3): uncertain, WBPaper00005281

Genes expressed here: enriched, WBPaper00061340 (298):
sld-5, grsp-2, C28G1.2, clc-6, asp-4, Y54F10BM.9, famh-161, dyf-11, cank-26, ccb-2, K04F10.2, C43D7.8, snpn-1, mnk-1, Y58A7A.4, ceh-43, smu-2, mrp-6, C03B8.3, gasr-8, fbxb-44, C42D4.18, ZC443.2, F31B12.4, efn-4,
sox-2, fkh-8, R01H2.8, ham-1, hil-7, unc-2, Y116F11A.6, lin-17, H40L08.2, uig-1, srh-171, T05B11.7, M01H9.5, T27F7.12, C48D1.1, flwr-1, crim-1, tmem-138, ccep-135, ccep-290, ceh-8, ZK287.1, ZC373.5, T28B8.1, M110.9,
C43H6.6, C04A11.2, arl-13, M01G12.7, sdz-10, dyf-3, pold-2, ift-20, bbs-9, rsa-2, hmg-1.1, str-81, F19G12.3, bbs-1, swsn-9, adt-1, Y75B8A.18, gogo-1, fbxb-45, fbxb-75, exc-9, mec-6, fbxb-69, C33A12.3, ZK512.1,
unc-84, Y66A7A.9, ift-139, fbxb-70, arrd-4, T02G5.3, dyf-17, R04A9.7, C01G5.25, riok-1, lelo-3, rbbp-5, M01A8.1, dylt-2, ift-81, C32B5.18, brd-1, srr-2, ceh-13, ceh-48, C09D4.1, wdr-60, ark-1, tctn-1, htz-1,
mks-1, wrm-1, lgc-20, T01B10.5, D1081.6, C03C10.2, rab-28, ver-3, skr-19, egl-43, T22C1.6, lipl-7, rab-10, bbs-5, E01G4.5, ifta-1, ilys-4, che-13, spp-22, mks-3, K02B12.2, ubq-1, bbs-8, ced-11, K07C11.10,
enee-1, xbx-1, aak-2, pop-1, coel-1, magu-2, kmo-2, sysm-1, R07E5.17, ast-1, ref-2, clec-266, tmem-231, bbs-2, F58D2.2, Y17D7B.10, ifta-2, srbc-33, ins-3, T09B4.5, hmg-1.2, lem-3, hmg-11, F52B5.7, plr-1,
B0432.9, pmp-3, osm-12, col-150, tmem-17, cdk-1, cdap-2, fbxb-105, C17E4.1, nphp-1, knl-2, C01G10.5, anoh-2, dyf-1, dyf-2, fbxb-42, W04A8.3, srh-172, ndrr-2, daf-10, ZK930.6, cfi-1, adah-1, daf-19, mis-12,
T24F1.7, ZC21.10, cdh-12, madf-5, F48E3.6, tbcb-1, Y58A7A.5, C27A2.8, che-2, C27A7.5, F52G3.1, agr-1, F59B10.2, F11G11.4, ugt-50, T23C6.4, sea-2, col-72, Y105C5B.19, hil-3, Y64G10A.7, mks-6, nlg-1, Y17D7C.6, fbxb-63,
igcm-1, Y17G9B.11, dyf-5, ral-1, M01D1.12, siah-1, ZK783.7, met-1, maph-9, cle-1, mapk-15, C24H12.2, hbl-1, skr-20, T02C1.2, tmem-218, col-50, cav-1, syd-9, arl-6, hlh-3, lin-15A, C17E4.19, crb-1, rpi-2,
tbb-4, Y50C1A.2, unc-83, lin-42, cnt-2, atic-1, mksr-2, btb-10, tag-342, ptp-1, mab-20, fbxb-50, skr-21, tmem-189, C33A12.4, osm-6, hil-2, nphp-4, R11G1.2, jbts-14, pac-1, osm-5, cdh-3, kbp-2, Y57G11B.6,
fbxb-107, ethe-1, zfp-3, bbs-4, F21D9.11, lin-5, W01C8.5, F19G12.11, daf-42, E01A2.8, F40F4.7, igcm-4, C02B10.3, dyf-7, Y22D7AL.4, fbxb-115, lron-3, del-2, F58D2.3, ife-1, Y11D7A.3, sdz-9, fbxa-137, F48E3.9, F08D12.4,
egl-1, his-24, dyf-13, fbxb-100, egl-46, ins-2, fmi-1, ajm-1, fbxb-43, rig-5, fbxb-111, cutl-29, tmem-107, C48B4.3, srh-173, C02B10.4, kola-3, talp-3, deg-1, C37C3.17, Y50D7A.10, aat-3, rsa-1
